Phenotype: decreased cellular AICAR level
Species: Schizosaccharomyces pombe
Database: PomBase single-locus phenotype annotations
Description: A cell phenotype observed in the vegetative growth phase of the life cycle in which the amount of AICAR measured in the cell is lower than normal.
Identifier: FYPO:0006967
Synonyms: decreased cellular AICAR level during vegetative growth; reduced cellular AICAR level
Parent terms: is a decreased level of substance in cell during vegetative growth

Genes whose perturbation gives this phenotype (1):
- cwh43 (glycosylceramide biosynthesis protein): cwh43-G753R (amino_acid_mutation, Not assayed or wild type, Other) PMID:30072439
